Organism: Drosophila melanogaster
Source: FlyBase gene groups

Members (99):
Bre1, Cbl, CG10761, CG10916, CG11360, CG11414, CG12099, CG12477, CG1317, CG13344, CG13442, CG13481, CG13605, CG14435, CG14983, CG15141, CG15814, CG16781, CG17019, CG17329, CG17717, CG17721, CG17991, CG2617, CG2681,
CG2991, CG31807, CG32847, CG33552, CG34308, CG34375, CG4080, CG43058, CG4325, CG44271, CG5334, CG5347, CG5555, CG6923, CG7376, CG7694, CG8141, CG9014, CG9855, Cnot4, dgrn, dnr1, dor, dx, elfless,
elgi, Fancl, Hakai, hiw, Iru, Kaz, Kpc1, lmgA, Ltn1, mdlc, mib1, mib2, Mkrn1, Mrgn1, msl-2, Mul1, mura, mus302, neur, nopo, Nse1, Pex10, Pex12, Pex2, Pits,
Pli, POSH, Rchy1, Rnf11, Rnf146, RNF220, roq, Sce, sina, sinah, sip3, snama, snky, sordd1, sordd2, Sou, stc, tey, Topors, Traf6, Trc8, Ubr1, Ubr3, Vps11

Gene group: Unclassified ring domain ubiquitin ligases (E3-RING-U)
Identifier: FBgg0000128
Parent terms: subgroup of Ring domain e3 ubiquitin ligases (E3-RING)
